GO term: ceramide kinase activity
Species: Mus musculus
Database: Gene Ontology annotations
Description: Catalysis of the reaction: an N-acylsphing-4-enine + ATP = ADP + an N-acylsphing-4-enine 1-phosphate + H+.
Identifier: GO:0001729
Parent terms: is a lipid kinase activity
Aspect: molecular function
Evidence codes: IBA biological aspect of ancestor; IDA direct assay; IEA electronic annotation; IMP mutant phenotype; ISO sequence orthology; ISS sequence or structural similarity

Genes annotated directly (2):
- Cerk (ceramide kinase): enables, IDA PMID:16269826; IMP PMID:18555012; IEA; ISS; 3 more
- Agk (acylglycerol kinase): enables, IDA PMID:15252046; IEA; IBA

Shown not to apply (1):
- Cerkl (ceramide kinase-like): enables, IMP PMID:18555012; IDA PMID:23501591
